# glucocorticoid metabolic process

Organism: Danio rerio
Source: Gene Ontology annotations
Aspect: biological process
Evidence codes: IBA biological aspect of ancestor

The chemical reactions and pathways involving glucocorticoids, hormonal C21 corticosteroids synthesized from cholesterol. Glucocorticoids act primarily on carbohydrate and protein metabolism, and have anti-inflammatory effects.

Genes annotated directly (1):
- hsd11b2 (hydroxysteroid 11-beta dehydrogenase 2): involved in, IBA

Further genes annotated to more specific terms (5):
- cyp21a2 (cytochrome P450 family 21 subfamily A member 2)
- fdx1b (ferredoxin 1b)
- star (steroidogenic acute regulatory protein)
- cyp11c1 (cytochrome P450, family 11, subfamily C, polypeptide 1)
- cyp11a1.2 (cytochrome P450 family 11 subfamily A member 1, tandem duplicate 2)

Identifier: GO:0008211
Synonyms: glucocorticoid metabolism; glucocorticosteroid metabolic process; glucocorticosteroid metabolism
Parent terms: is a steroid metabolic process
Child terms with annotated genes: glucocorticoid biosynthetic process (4); cortisol metabolic process (4)
